Organism: Homo sapiens
Source: Harmonizome dataset HPO Gene-Disease Associations
Set type: phenotype
Association: gene-phenotype associations by mapping disease genes to disease phenotypes
Measurement: association by data aggregation

Genes (7):
PPIB, COL1A2, ZNF469, DSPP, SERPINH1, COL1A1, FKBP10

Set: dentinogenesis imperfecta
OMIM mapping confirmed by DO. [SN]. (Human Disease Ontology, DOID_4154)
Link: http://compbio.charite.de/hpoweb/showterm?id=HP:0000703
